Organism: Mus musculus
Source: miEAA, GO Annotations indirect mature

microRNAs (3):
- mmu-miR-124-3p
- mmu-miR-149-5p
- mmu-miR-15a-5p

microRNA set: negative regulation of inhibitory synapse assembly (GO:1905703)
